Anhedonia
Homo sapiens, Rat Genome Database disease ontology annotations

Inability to experience pleasure due to impairment or dysfunction of normal psychological and neurobiological mechanisms. It is a symptom of many PSYCHOTIC DISORDERS (e.g., DEPRESSIVE DISORDER, MAJOR; and SCHIZOPHRENIA).

Identifier: DOID:9006604
Synonyms: Anhedonias; Physical Anhedonia; Physical Anhedonias; Social Anhedonia; Social Anhedonias
Parent terms: is a Neurobehavioral Manifestations
Evidence codes: ISO sequence orthology

Genes annotated directly (3):
- PENK (proenkephalin): ISO PMID:24090157
- BDNF (brain derived neurotrophic factor): treatment, ISO PMID:29882089
- NTRK2 (neurotrophic receptor tyrosine kinase 2): treatment, ISO PMID:29882089
